Asymmetric localization of PCP proteins
Homo sapiens, miEAA, miRPathDB Reactome mature

microRNAs (6):
hsa-miR-331-3p, hsa-miR-651-3p, hsa-miR-186-5p, hsa-miR-92a-3p, hsa-miR-653-5p, hsa-miR-324-5p
